Set: Decreased Anxiety-Related Response MP:0001364
Species: Mus musculus
Database: Enrichr library MGI Mammalian Phenotype Level 4 2024
Set type: genes associated with a phenotype
Resource: http://www.informatics.jax.org/

Genes (229):
Acat1, Adamts7, Adcy8, Adcyap1, Adcyap1r1, Adgrl3, Akap5, Akr1c6, Ano2, Ap3s2, Ap4e1, Apba2, Arhgap11a, Arhgef10, Arih1, Arx, Aspa, Atp1a3, Atp2b1, Auts2, Avpr1a, B3galt2, B3gnt2, Bace1, Bmp4,
Brinp1, C1ql3, C3, Cacna1b, Camk2a, Camk2b, Camk4, Cbr3, Ccdc28a, Cckbr, Ccr8, Cdh11, Cdkl5, Chl1, CHRFAM7A, Chrnb2, Chst10, Chst14, Clcn6, Cldn12, Cnih1, Cnot7, Comt, Cpne5, Crebbp,
Crebrf, Crem, Crhr1, Csf2rb, Csgalnact1, Csk, Csnk2a2, D130043K22Rik, Ddr1, Defb1, Dgkh, Disc1, Dlg4, Dlgap4, Dnajc12, Dock4, Drd2, Drd3, Dsg1a, Dtnbp1, Dusp1, Ehmt1, Elfn1, Elmod1, Epha3,
Faah, Fam3d, Fbn2, Fgd5, Fmr1, Fos, Fosb, Fubp1, Fzd1, Gabrd, Git1, Glo1, Gnao1, Gnb1, Gnb4, Gnpat, Gpr101, Gpr158, Gpr83, Gpr88, Gria1, Grik3, Grin2a, Grin2b, Grm7,
Gtf2ird1, Hprt1, Hrh3, Htr1b, Htr2a, Il1r1, Il9r, Itpr3, Jak3, Jakmip1, Jakmip2, Kalrn, Kcnc1, Kcne1, Kcnf1, Kcnj11, Kcnj6, Kcnt1, Kdm3a, Kdm5c, Lemd3, Leprotl1, Lmo1, Lmtk3, Lpar5,
Lrit3, Lrrc4b, Lrrtm1, Lsamp, M6pr, Mapk8ip2, Mapt, Mchr1, Mecp2, Mettl23, Milr1, Mmp16, Mmp24, Psap, Myg1, Myo6, Myt1l, Napb, Ncf1, Ncoa2, Ndst3, Nin, Nlgn3, Nlrp6, Nol4,
Npas3, Npc1, Nptn, Npy2r, Nucb1, Nwd2, Ophn1, Pcdh20, Pcsk1n, Pde4b, Pdss2, Pdyn, Pdzd8, Phf8, Pitx3, Plat, Prkcg, Prkcz, Ptpra, Rbfox3, Rln3, Rnf10, Robo1, Rxfp3, S100a1,
Sbf1, Scg5, Scn2a, Septin5, Sgsm3, Shank3, Slc22a3, Slc25a44, Slc26a11, Slc4a10, Snap91, Spock3, St3gal5, Strbp, Strn4, Stx1a, Stx6, Svbp, Syncrip, Syngap1, Synpo, Tac1, Tacr1, Tafa1, Tcf4,
Tdo2, Tent4a, Tgds, THUMPD3-AS1, Tlr3, Tmsb4x, Tnc, Trak2, Trank1, Trpc4, Trpc5, Trpv1, Tsc1, Tuba1a, Tube1, Vamp2, Vldlr, Vrk3, Wasf1, Ywhaz, Zbtb20, Zbtb5, Zdhhc7, Zdhhc9, Zfhx2,
Zfp281, Zfp521, Zfp804a, Zswim6
